smooth muscle tissue development
Macaca mulatta, Gene Ontology annotations

The process whose specific outcome is the progression of smooth muscle over time, from its formation to the mature structure.

Identifier: GO:0048745
Parent terms: is a muscle tissue development
Child terms with annotated genes: aorta smooth muscle tissue morphogenesis (3); kidney smooth muscle tissue development (2)
Aspect: biological process
Evidence codes: IBA biological aspect of ancestor; IEA electronic annotation

Genes annotated directly (1):
- FOXP2 (forkhead box P2): involved in, IBA

Genes annotated directly: involved in, IEA (8):
- BMP4 (bone morphogenetic protein 4)
- ENG (endoglin)
- NPR2 (natriuretic peptide receptor 2)
- PTCH1 (patched 1)
- SHH (sonic hedgehog signaling molecule)
- SMO (smoothened, frizzled class receptor)
- STRA6 (signaling receptor and transporter of retinol STRA6)
- TFAP2B (transcription factor AP-2 beta)

Further genes annotated to more specific terms (5):
- EFEMP2 (EGF containing fibulin extracellular matrix protein 2)
- PKD2 (polycystin 2, transient receptor potential cation channel)
- PROX1 (prospero homeobox 1)
- MYLK (myosin light chain kinase)
- OSR1 (odd-skipped related transcription factor 1)
